Set: Congenital Keratoglobus
Species: Homo sapiens
Database: Enrichr library GeDiPNet 2023
Set type: genes associated with a disease
Resource: http://gedipnet.bicnirrh.res.in/

Genes (41):
POMGNT1, RFC2, POMK, ZNF469, LARGE1, NSD2, FGFR2, BAZ1B, ELN, COL11A1, FGD1, PITX2, POMT2, GNPTAB, FKTN, PIEZO2, POMT1, CDH11, PPP2CA, LETM1, SLC2A10, PRDM5, FKRP, KIFBP, CHRDL1,
COL1A1, LTBP2, LIMK1, TINF2, NFIX, COL5A1, NELFA, FBN1, GMPPB, TBL2, TEK, COL5A2, CLIP2, GTF2IRD1, GTF2I, PIK3R1
